Organism: Mus musculus
Source: Rat Genome Database disease ontology annotations
Evidence codes: IAGP association of genotype and phenotype; ISO sequence orthology

Genes annotated directly (1):
- Bbs4: IAGP from MouseDO; ISO from CTD; ISO from OMIM; 1 more

Disease: Bardet-Biedl syndrome 4
A Bardet-Biedl syndrome that has material basis in homozygous mutation in the BBS4 gene on chromosome 15q24.
Identifier: DOID:0110126
Synonyms: BBS4; BBS4-related condition
Parent terms: is a Bardet-Biedl syndrome
